Organism: Mus musculus
Source: Gene Ontology annotations
Aspect: biological process
Evidence codes: IMP mutant phenotype; ISO sequence orthology

Genes annotated directly (2):
- Apobec3 (apolipoprotein B mRNA editing enzyme, catalytic polypeptide 3): acts upstream of or within, IMP PMID:293683
- Lamp3 (lysosomal-associated membrane protein 3): involved in, ISO

Further genes annotated to more specific terms (113):
Ifitm1, Oas1a, Isg20, Stau1, Ifitm6, Oas2, Mir93, Ppie, Ltf, Rnasel, Cd209a, Oas3, Trim38, Banf1, Kpna2, Oas1f, Ccl5, Trim28, Fam111a, Ifitm7, Notch1, Eif2ak2, Tnf, Isg15, Inpp5k,
Shfl, Bst2, Vps37b, Lgals1, Bsg, Ilf3, Clec4g, Smpd1, Cd209e, Ddb1, Tsg101, Ifi207, Cd4, Csnk2b, Axl, Cnot7, Tmprss4, Oas1c, Oasl1, Oas1d, Tmprss2, Oas1e, Mir24-1, Pkn2, Tarbp2,
Ifih1, Trim6, Ifnb1, Trim25, Trim15, Vps4a, Fkbp6, Ddx5, N4bp1, Hmgb1, Dicer1, Nectin2, Hmga2, Trim62, Bcl2, Pde12, Zc3hav1, Tmem39a, Hs3st5, Ifitm3, Setdb1, Ch25h, Znfx1, Srpk2, Top2b,
Mir24-2, Ppia, Trim11, Ppih, Mir378a, Ppid, Fmr1, Srpk1, Nr5a2, Oasl2, Cd74, Plscr1, Tyro3, Zfp809, Top2a, Ifitm2, Mavs, Furin, Gbp7, Ark2n, Ddx3x, Vapb, Aicda, Rad23a, Larp1,
Oas1h, Cd209c, Slpi, Kpna6, Rsad2, P4hb, Adar, Gm11772, Hacd3, Adarb1, Prox1, Ifnl3, Acp2

GO term: regulation of viral life cycle
Any process that modulates the frequency, rate or extent of viral life cycle.
Identifier: GO:1903900
Parent terms: is a regulation of viral process
Regulates: regulates viral life cycle
Child terms with annotated genes: regulation of viral genome replication (82); regulation of viral entry into host cell (18); regulation of intracellular transport of viral material (3); negative regulation of viral life cycle (5); positive regulation of viral life cycle (24)
